Organism: Danio rerio
Source: Alliance of Genome Resources curated wild-type expression
Aspect: zebrafish anatomy

Genes expressed here (4):
- fbxw7 (F-box and WD repeat domain containing 7): (Pharyngula:Prim-25, RNA in situ) PMID:22554084
- olig2 (oligodendrocyte lineage transcription factor 2): (Hatching:Long-pec, RNA in situ) PMID:19737431; (Pharyngula:Prim-25, RNA in situ) PMID:19737431; 2 more
- slc1a3a (solute carrier family 1 member 3a): (Segmentation:14-19 somites, RNA in situ) PMID:23328254
- sox10 (SRY-box transcription factor 10): (Hatching:Long-pec, immunohistochemistry) PMID:18627107

Structure: glioblast (sensu Vertebrata)
Identifier: ZFA:0009169
Synonyms: glioblasts (sensu Vertebrata)
Parent terms: is a glioblast
